# acetylcholine catabolic process

Organism: Danio rerio
Source: Gene Ontology annotations
Aspect: biological process
Evidence codes: IBA biological aspect of ancestor; IDA direct assay; IMP mutant phenotype

The chemical reactions and pathways resulting in the breakdown of acetylcholine, the acetic acid ester of the organic base choline.

Genes annotated directly (1):
- ache (acetylcholinesterase (Yt blood group)): acts upstream of or within, IDA PMID:11016933; IMP PMID:11753420 | involved in, IBA

Identifier: GO:0006581
Synonyms: acetylcholine breakdown; acetylcholine catabolism; acetylcholine degradation
Parent terms: is a acetylcholine metabolic process; is a catabolic process
